Organism: Mus musculus
Source: singleCellBase
Tissue: Embryonic fibroblasts

Markers, PMID 30712874 (31):
2010300F17Rik, 5730471H19Rik, Aa881470, Actn1, Akt1, Btbd19, Cavin2, Ccdc102a, Ccdc80, Col12a1, Dpysl3, Epha1, Gatad2a, Igkv9-120, Med6, Mex3a, Mex3c, Nradd, Ntn4, Obsl1, Pard6g, Pcdhb2, Peg12, Rbfox2, Selenon,
Serpine1, Stau1, Stx1b, Tmem198b, Trim16, Zfp2

Cell type: Mef.identity, Embryonic fibroblasts
Papers: Optimal-Transport Analysis of Single-Cell Gene Expression Identifies Developmental Trajectories in Reprogramming
